Organism: Homo sapiens
Source: miEAA, MNDR precursor

microRNAs (1):
hsa-mir-223

microRNA set: Hereditary neutrophilia
